GO term: sporocarp development involved in asexual reproduction
Species: Aspergillus nidulans FGSC A4
Database: Gene Ontology annotations
Description: The formation of a spore-bearing structure by fungus where spores will arise from asexual reproduction.
Identifier: GO:0000905
Parent terms: is a sporocarp development; part of asexual reproduction
Aspect: biological process
Evidence codes: IMP mutant phenotype

Genes annotated directly (7):
- ANIA_07030 (phosphatidylinositol-3-phosphate-binding protein BEM1): acts upstream of or within, IMP PMID:18234530
- fluG (extracellular developmental signal biosynthesis protein FluG): acts upstream of or within, IMP PMID:1508186
- cdc42 (Rho family GTPase cdc42): acts upstream of or within, IMP PMID:18005099
- stuA (regulator stuA): acts upstream of or within, IMP PMID:1516832
- ANIA_10148 (uncharacterized protein): acts upstream of or within, IMP PMID:15302831
- brlA (C2H2 type transcription factor BrlA): acts upstream of or within, IMP PMID:17030990; IMP PMID:8508769
- phiA: acts upstream of or within, IMP PMID:14599891
